Organism: Homo sapiens
Source: DISEASES (Jensen lab), knowledge channel; confidence from 1 to 5

Genes annotated directly (3):
- SAA1 (serum amyloid A1): confidence 4, AmyCo
- SAA2 (serum amyloid A2): confidence 4, AmyCo
- TTR (transthyretin): confidence 3, AmyCo

Genes annotated directly: confidence 5, MedlinePlus (28):
TNFAIP3, HLA-B, CCN6, TNF, PTPN22, ZFP36L1, HLA-DRB1, FAS, IL2RB, SLC11A1, CTLA4, HLA-G, HLA-DQA1, UBE2L3, CD247, HLA-A, HLA-DQB1, PTPN2, ANKRD55, RUNX1, STAT4, TRAF1, IL6, HLA-DPB1, TYK2,
IL2RA, MIF, LACC1

Term: ICD10:M069
